Organism: Homo sapiens
Source: Harmonizome dataset Guide to Pharmacology Protein Ligands of Receptors
Set type: ligand (protein)
Association: receptor-ligand (protein) associations by expert curation
Measurement: association by literature curation

Genes (2):
ACKR4 CCR9

Gene list: CCL25
chemokine (C-C motif) ligand 25. This antimicrobial gene belongs to the subfamily of small cytokine CC genes. Cytokines are a family of secreted proteins involved in immunoregulatory and inflammatory processes. The CC cytokines are proteins characterized by two adjacent cysteines. The cytokine encoded by this gene displays chemotactic activity for dendritic cells, thymocytes, and activated macrophages but is inactive on peripheral blood lymphocytes and neutrophils. The product of this gene binds to chemokine receptor CCR9. Alternative splicing results in multiple transcript variants. [provided by RefSeq, Sep 2014] (NCBI Entrez Gene Database, 6370)
Link: http://www.guidetopharmacology.org/GRAC/LigandDisplayForward?ligandId=6370
